Organism: Escherichia coli K-12 MG1655
Source: iModulonDB, dataset precise815
Method: independent component analysis of an RNA expression compendium
Expression variance explained: 0.37%

Member genes:
- proV (b2677): glycine betaine ABC transporter ATP binding subunit ProV [Inorganic ion transport and metabolism]
- proW (b2678): glycine betaine ABC transporter membrane subunit ProW [Inorganic ion transport and metabolism]
- proX (b2679): glycine betaine ABC transporter periplasmic binding protein ProX [Amino acid transport and metabolism]

iModulon: ProVWX iModulon
Category: Membrane Homeostasis
